Gene list: Protein_POU5F1_20362541
Species: Homo sapiens
Database: Harmonizome dataset ESCAPE Omics Signatures of Genes and Proteins for Stem Cells
Study: PMID:20362541
Set type: PubMedID
Association: gene-PubMedID associations by PubMedID of publication reporting gene signature
Measurement: association by data aggregation

Genes (54):
AKAP8, ARID3B, BACC1, CHD4, CTBP2, DPF2, EMSY, EP400, ESRRB, FOXP4, FRG1, GATAD2A, GATAD2B, HCFC1, HDAC1, HDAC2, HELLS, KDM1A, KLF5, L1TD1, MBD3, MGA, MSH2, MTA1, MTA2,
MTA3, NACC1, NR0B1, OGT, PHC1, PML, RBBP7, RBM14, RBPJ, RCOR2, RESF1, RIF1, RNF2, RYBP, SALL1, SALL4, SMARCA4, SMARCC1, SMC1A, SOX2, TFCP2L1, TRRAP, UBP1, WDR5, ZCCHC8,
ZMYM2, ZNF143, ZNF219, ZNF462
